Disease: hereditary sensory neuropathy type 1D
Species: Homo sapiens
Database: Rat Genome Database disease ontology annotations
Description: A hereditary sensory and autonomic neuropathy type 1 characterized by adult onset of a distal axonal sensory neuropathy affecting all modalities, often associated with distal ulceration and amputation as well as hyporeflexia, although some patients may show features suggesting upper neuron involvement that has material basis in heterozygous mutation in the ATL1 gene on chromosome 14q.
Identifier: DOID:0070156
Synonyms: hereditary sensory and autonomic neuropathy type 1D; hereditary sensory and autonomic neuropathy type ID; hereditary sensory neuropathy type ID; HSAN1D; HSN1D
Parent terms: is a hereditary sensory and autonomic neuropathy type 1
Evidence codes: IAGP association of genotype and phenotype

Genes annotated directly (1):
- ATL1 (atlastin GTPase 1): IAGP from OMIM; IAGP from ClinVar PMID:16537571; IAGP from ClinVar PMID:21194679; 2 more
